# response to water

Organism: Homo sapiens
Source: Gene Ontology annotations
Aspect: biological process
Evidence codes: IEA electronic annotation

Any process that results in a change in state or activity of a cell or an organism (in terms of movement, secretion, enzyme production, gene expression, etc.) as a result of a stimulus reflecting the presence, absence, or concentration of water.

Genes annotated directly (1):
- PKD2L1 (polycystin 2 like 1, transient receptor potential cation channel): involved in, IEA

Further genes annotated to more specific terms (10):
- ATP2B4 (ATPase plasma membrane Ca2+ transporting 4)
- AVPR1A (arginine vasopressin receptor 1A)
- COL18A1 (collagen type XVIII alpha 1 chain)
- JUND (JunD proto-oncogene, AP-1 transcription factor subunit)
- LRP11 (LDL receptor related protein 11)
- NTRK1 (neurotrophic receptor tyrosine kinase 1)
- PIK3CA (phosphatidylinositol-4,5-bisphosphate 3-kinase catalytic subunit alpha)
- PKD2 (polycystin 2, transient receptor potential cation channel)
- PLEC (plectin)
- SIPA1 (signal-induced proliferation-associated 1)

Identifier: GO:0009415
Synonyms: response to water stimulus
Parent terms: is a response to acid chemical; is a response to abiotic stimulus; is a response to oxygen-containing compound
Child terms with annotated genes: response to water deprivation (4); response to hydrostatic pressure (6); cellular response to water stimulus (5)
